# vascular dementia

Organism: Homo sapiens
Source: Alliance of Genome Resources disease annotations
Evidence codes: IAGP association of genotype and phenotype; IDA direct assay; IEA electronic annotation; IEP expression pattern

A dementia that involves impairments in cognitive function caused by problems in blood vessels that feed the brain.

Associated genes (37):
- ATP5F1A (ATP synthase F1 subunit alpha): marker, IEP PMID:24448401
- AVP (arginine vasopressin): marker via orthology, IEA based on Avp (Rno)
- BDNF (brain derived neurotrophic factor): marker via orthology, IEA based on Bdnf (Rno)
- CDK5 (cyclin dependent kinase 5): marker via orthology, IEA based on Cdk5 (Rno)
- CREB1 (cAMP responsive element binding protein 1): implicated via orthology, IEA based on Creb1 (Rno)
- EIF4E (eukaryotic translation initiation factor 4E): marker via orthology, IEA based on Eif4e (Rno)
- EPO (erythropoietin): marker via orthology, IEA based on Epo (Rno)
- FGFR1 (fibroblast growth factor receptor 1): marker via orthology, IEA based on Fgfr1 (Rno)
- FLT1 (fms related receptor tyrosine kinase 1): marker via orthology, IEA based on Flt1 (Rno)
- GCLM (glutamate-cysteine ligase modifier subunit): implicated, IAGP PMID:17548779
- GPX1 (glutathione peroxidase 1): marker via orthology, IEA based on Gpx1 (Rno)
- GRIN1 (glutamate ionotropic receptor NMDA type subunit 1): marker, IEP PMID:25261450
- GRIN2A (glutamate ionotropic receptor NMDA type subunit 2A): marker, IEP PMID:25261450
- GRIN2B (glutamate ionotropic receptor NMDA type subunit 2B): marker, IEP PMID:25261450
- GSK3B (glycogen synthase kinase 3 beta): implicated via orthology, IEA based on Gsk3b (Rno)
- HSPA1A (heat shock protein family A (Hsp70) member 1A): implicated, IAGP PMID:15832029
- IGF1 (insulin like growth factor 1): marker via orthology, IEA based on Igf1 (Rno) | marker, IEP PMID:16181175
- IGF1R (insulin like growth factor 1 receptor): implicated, IAGP PMID:16983186
- IL1B (interleukin 1 beta): marker, IEP PMID:16600299
- LPA (lipoprotein(a)): marker, IEP PMID:15211075
- MAPK1 (mitogen-activated protein kinase 1): marker via orthology, IEA based on Mapk1 (Rno)
- MAPT (microtubule associated protein tau): implicated via orthology, IEA based on Mapt (Rno)
- MIR143 (microRNA 143): implicated via orthology, IEA based on Mir143 (Rno) | marker, IEP PMID:36459592
- MMP2 (matrix metallopeptidase 2): marker via orthology, IEA based on Mmp2 (Rno)
- MTOR (mechanistic target of rapamycin kinase): marker via orthology, IEA based on Mtor (Rno)
- NEFL (neurofilament light chain): marker, IEP PMID:29391125
- NOX1 (NADPH oxidase 1): implicated via orthology, IEA based on Nox1 (Rno)
- NTRK2 (neurotrophic receptor tyrosine kinase 2): marker via orthology, IEA based on Ntrk2 (Rno)
- PON2 (paraoxonase 2): implicated, IAGP PMID:11803456
- RPGRIP1L (RPGRIP1 like): implicated, IAGP PMID:22425971
- RPS6 (ribosomal protein S6): marker via orthology, IEA based on Rps6 (Rno)
- SNCA (synuclein alpha): marker, IEP PMID:18577885
- SNCG (synuclein gamma): marker, IEP PMID:18577885
- SREBF2 (sterol regulatory element binding transcription factor 2): implicated, IDA PMID:16082694
- SST (somatostatin): marker via orthology, IEA based on Sst (Rno)
- TNF (tumor necrosis factor): implicated, IAGP PMID:11273064
- TP53 (tumor protein p53): marker via orthology, IEA based on Tp53 (Rno)

Further genes annotated to more specific terms (2):
- HTRA1 (HtrA serine peptidase 1)
- NOTCH3 (notch receptor 3)

Identifier: DOID:8725
Synonyms: acute onset vascular dementia; Arteriosclerotic Dementia; arteriosclerotic dementias; Binswanger's Disease; Binswanger's Encephalopathy; Binswanger Disease
Parent terms: is a dementia; is a intracranial arteriosclerosis; is a cerebrovascular disease; is a Leukoencephalopathies
Child terms with annotated genes: CADASIL (2)
